Organism: Homo sapiens
Source: Enrichr library Elsevier Pathway Collection
Set type: genes taking part in a curated pathway
Resource: http://www.transgene.ru/disease-pathways/

Genes (11):
PNP, GMPS, HPRT1, NT5C2, XDH, NT5C1A, KHK, GDA, PRPS1, APRT, ADA

Gene set: Uric Acid Synthesis in Gout
